Organism: Caenorhabditis elegans
Source: WormBase anatomy annotations

Genes expressed here (15):
- ani-1 (Anillin-like protein 1): WBPaper00046615
- cam-1 (Tyrosine-protein kinase receptor cam-1): WBPaper00003653; WBPaper00046000
- ceh-20 (Homeobox protein ceh-20): WBPaper00025016
- cor-1 (Coronin-like protein cor-1): WBPaper00042520
- egl-46 (Transcription factor egl-46): WBPaper00004624; WBPaper00044057
- lin-32 (Protein lin-32): WBPaper00044937
- mig-13 (Abnormal cell migration protein 13): WBPaper00042520
- mig-2 (Ras-related C3 botulinum toxin substrate 1;Signal recognition particle protein): WBPaper00002878
- mom-5 (Protein mom-5): WBPaper00046000
- nmy-2 (Myosin-11): WBPaper00037703
- pig-1 (Maternal embryonic leucine zipper kinase): WBPaper00027680
- pry-1 (Axin-like protein pry-1): WBPaper00005278
- sax-3 (Protein sax-3): WBPaper00061210
- toe-2 (Target of ERK kinase mpk-1): WBPaper00045422
- unc-40 (Netrin receptor unc-40): WBPaper00002571

Structure: QR.a
post-embryonic cell of pedigree QR.a
Identifier: WBbt:0007279
Parent terms: is a post-embryonic cell
